Organism: Homo sapiens
Source: miEAA, NPInter mature

microRNAs (41):
- hsa-miR-431-5p
- hsa-miR-22-3p
- hsa-miR-296-3p
- hsa-miR-493-3p
- hsa-miR-503-3p
- hsa-miR-186-3p
- hsa-miR-455-3p
- hsa-miR-211-3p
- hsa-miR-204-3p
- hsa-miR-135b-5p
- hsa-miR-501-3p
- hsa-miR-223-3p
- hsa-miR-299-3p
- hsa-miR-195-3p
- hsa-miR-218-1-3p
- hsa-miR-519d-3p
- hsa-miR-502-5p
- hsa-miR-373-3p
- hsa-miR-15b-5p
- hsa-miR-29a-5p
- hsa-miR-183-3p
- hsa-miR-424-5p
- hsa-miR-370-3p
- hsa-miR-520b-3p
- hsa-miR-497-3p
- hsa-miR-181b-3p
- hsa-miR-16-1-3p
- hsa-miR-520c-3p
- hsa-miR-409-5p
- hsa-miR-4262
- hsa-miR-29b-2-5p
- hsa-miR-425-3p
- hsa-miR-590-3p
- hsa-miR-4458
- hsa-miR-410-3p
- hsa-miR-543
- hsa-miR-493-5p
- hsa-miR-103a-2-5p
- hsa-miR-486-3p
- hsa-miR-379-3p
- hsa-miR-21-3p

microRNA set: SRSF11
